central nervous system morphogenesis
Canis lupus familiaris, Gene Ontology annotations

The process in which the anatomical structure of the central nervous system is generated and organized. The central nervous system is the core nervous system that serves an integrating and coordinating function. In vertebrates it consists of the brain and spinal cord. In those invertebrates with a central nervous system it typically consists of a brain, cerebral ganglia and a nerve cord.

Identifier: GO:0021551
Parent terms: is a anatomical structure morphogenesis; part of central nervous system development
Child terms with annotated genes: central nervous system formation (2)
Aspect: biological process
Evidence codes: IEA electronic annotation

Genes annotated directly (2):
- ERBB4 (erb-b2 receptor tyrosine kinase 4): involved in, IEA
- WNT1 (Wnt family member 1): involved in, IEA

Further genes annotated to more specific terms (2):
SPTBN1 TIGD5
